microRNA set: FNDC7
Species: Homo sapiens
Database: miEAA, miRTarBase mature

microRNAs (1):
hsa-miR-335-5p
